Organism: Homo sapiens
Source: GeneSigDB
Tissue: Leukemia
Study organism: Human
Platform: affy_U133Plus2
Source paper: PMID 19880498, TableS81

Genes (24):
- BAALC (BAALC binder of MAP3K1 and KLF4)
- BMPR1B (bone morphogenetic protein receptor type 1B)
- CCN2 (cellular communication network factor 2)
- CDC42EP3 (CDC42 effector protein 3)
- CHST2 (carbohydrate sulfotransferase 2)
- ECM1 (extracellular matrix protein 1)
- GRAMD1C (GRAM domain containing 1C)
- ITPRID2 (ITPR interacting domain containing 2)
- JCHAIN (joining chain of multimeric IgA and IgM)
- LDB3 (LIM domain binding 3)
- MDFIC (MyoD family inhibitor domain containing)
- NEURL1B (neuralized E3 ubiquitin protein ligase 1B)
- NR4A3 (nuclear receptor subfamily 4 group A member 3)
- NT5E (5'-nucleotidase ecto)
- PON2 (paraoxonase 2)
- RGS1 (regulator of G protein signaling 1)
- RGS2 (regulator of G protein signaling 2)
- RP11-617D20.1
- RP3-523C21.1
- SCHIP1 (schwannomin interacting protein 1)
- SCO2 (synthesis of cytochrome C oxidase 2)
- SEMA6A (semaphorin 6A)
- TSPAN7 (tetraspanin 7)
- VPREB1 (V-set pre-B cell surrogate light chain 1)

Signature: Leukemia_Kang09_32genes
Table S8. Probe sets (and associated genes) that are significantly associated with RFS (relapse-free survival) 
